# MP_ABNORMAL_GONADAL_RIDGE_MORPHOLOGY

Organism: Mus musculus
Source: MSigDB 2026.2.Mm, Mammalian Phenotype Ontology

any structural anomaly of the elevation of thickened mesothelium and underlying mesenchyme found on the ventromedial border of the embryonic mesonephros in which the primordial germ cells become embedded, establishing it as the primordium of the testis or ovary

Members (5):
- Emx2 (empty spiracles homeobox 2)
- Mycn (Mycn proto-oncogene, bHLH transcription factor)
- Nr5a1 (nuclear receptor subfamily 5, group A, member 1)
- Osr1 (odd-skipped related transcription factor 1)
- Wt1 (WT1 transcription factor)

Exact source: MP:0011411
